Organism: Homo sapiens
Source: DisGeNET, all sources
Class: Disease or Syndrome

Score 0.3 or more (3):
TTR, FGA, RET

Score 0.1 to 0.3 (1):
- GSN (gelsolin)

Score below 0.1, mostly text-mined (15):
APOA1, LYZ, EPO, ITM2B, CST3, FAP, ACTB, APOA2, FURIN, PMP22, PRNP, HAMP, GGTLC1, NLRP3, LOC102724197

Disease: Amyloidosis, Familial
UMLS: C0740340
